Organism: Homo sapiens
Source: Enrichr
Each entry lists genes read from a pathway figure of a published paper.

## PMC8065911 F7
Genes: SRC, STAT3, MMP9, JAK1, JAK2

## PMC4779598 F5
Genes: AR, SOX4, EGF, GSK3B, PTEN, EGFR

## PMC7824874 F2
Genes: MYD88, AK1, OTULIN, TRAF6, TNF, TLR4

## PMC7476343 F1
Genes: TF, PC, APC, CAT, VWF, PCX, TRF, TFPI

## PMC5701999 F3
Genes: TBC1D1, PAK1, SNAP23, VAMP2, RAC1, STX4, PDK1

## PMC3370667 F1
Genes: EGF, CASP9, APAF1, BAX, EGFR, MDM2

## PMC7195637 F5
Genes: SOCS3, STAT3, GFI1, RORC, HIF1A, DEPTOR, MTOR

## PMC7959785 F2
Genes: GPX1, GPX4, TXNRD1, DIO2, SECISBP2, SEPHS2, PSTK, SEPSECS

## PMC7122459 F1
Genes: BMP2, CNTF, LIF, SOX9, LIFR, NFIA

## PMC6913967 F3
Genes: LCK, FAS, FOS, ASL, PTEN, CBLB, LAT

## PMC7540116 F2
Genes: SMAD3, ZEB1, SMAD2, ZEB2, SMAD4, STAT3, MTOR

## PMC4307931 F1
Genes: DDR1, MMP3, NUCLEOLIN, COL11A1, MMP9

## PMC7830632 F1
Genes: AIM2, TMEM214, FAS, BAX, BID

## PMC3569116 F1
Genes: TPI1, PGAM1, PGK1, GAPDH-PS15, DLD, ENO2, ALDOC, GAPDH

## PMC6766639 F4
Genes: CDS2, CDS1, PGS1, PTPMT1, TAFAZZIN, PGP, CRLS1

## PMC7215894 F1
Genes: KLF11, SMAD4, SIN3A, SMAD7, TGFBR1

## PMC7432680 F1
Genes: TG, ABCA1, FAS, ATM, ABCG1, CD36, TLR4

## PMC6906145 F1
Genes: STAT3, ARID5A, WWP1, IL6R, TLR4

## PMC7219141 F6
Genes: SMAD3, SMAD2, IRS1, IRS2, SMAD7, MTOR, DCN

## PMC7278240 F3
Genes: OXTR, NPY5R, EEF2, TRPV2, EGFR

## PMC7102917 F2
Genes: PDGFRA, KIT, STAT3, MAK, JAK2

## PMC7714782 F3
Genes: STAT1, MAT1A, MAT2A, PRMT1, PIAS1

## PMC7060546 F3
Genes: ACE, APC, LRP6, AXIN2, MTOR, AGT

## PMC7138577 F7
Genes: GSK3B, APC, CCND2, AXIN2, SOX9, WNT1, CD44

## PMC6538180 F3
Genes: TGFB1, DUSP5, ATF3, GADD45A, CCN2, CCNL1

## PMC7364818 F7
Genes: PREX2, MAG, BAD, MAST2, PLP2, CASP3, PTEN, PDK1

## PMC7769821 F5
Genes: FLG, SLA, CBLIF, LEP, PRL, LIF

## PMC7314312 F5
Genes: ACLY, IDH1, G6PD, FASN, G6PDX, NDP, NADK, DHFR

## PMC7441375 F9
Genes: GMPS, RHO, GC, PDE6B, PDE6A

## PMC4483546 F1
Genes: EGF, RHEB, PTEN, TSC2, TSC1, EIF4E, DEPTOR, MTOR

## PMC7439780 F6
Genes: DERA, G6PD, G6PDX, RPE, PGLS, ALDOC, ALDOA, TKT

## PMC7206011 F7
Genes: NRAS, MRAS, HRAS, KRAS, LZTR1

## PMC5851329 F4
Genes: STAT3, CDH1, ERBB2, RHO, PTEN, HRAS, FYN, JAK2

## PMC7940512 F1
Genes: PC, LAG3, PCX, CD160, CD38, CD69, TIGIT

## PMC7730528 F10
Genes: SRC, SOST, GRB2, MTOR, PEPD, EGFR, SHE, IGF1R

## PMC6896744 F1
Genes: MMP7, APC, MMP3, LRP6, LRP5, ADAM10, TIAM1

## PMC7707960 F2
Genes: MECP2, ERBB4, AUTS2, BDNF, HTT, NRG1, RAC1, SHANK3

## PMC3430718 F7
Genes: IRF1, SOCS1, MAL, IRF3, TLR4

## PMC6760864 F3
Genes: RHOA, PAK2, WDR1, PACSIN2, CDC42

## PMC4118498 F1
Genes: ALAD, HMBS, MB, AIP, CPOX, PPOX


Collection: PFOCR Pathways 2023
